Organism: Homo sapiens
Source: MSigDB 2026.2.Hs, GO biological process

Members (13):
- C12orf57 (chromosome 12 open reading frame 57)
- EPHB2 (EPH receptor B2)
- EPHB3 (EPH receptor B3)
- KCNA2 (potassium voltage-gated channel subfamily A member 2)
- KCNC1 (potassium voltage-gated channel subfamily C member 1)
- LPAR1 (lysophosphatidic acid receptor 1)
- NSUN5 (NOP2/Sun RNA methyltransferase 5)
- PAFAH1B1 (platelet activating factor acetylhydrolase 1b regulatory subunit 1)
- RTN4R (reticulon 4 receptor)
- RTN4RL1 (reticulon 4 receptor like 1)
- RTN4RL2 (reticulon 4 receptor like 2)
- RYK (receptor like tyrosine kinase)
- SZT2 (SZT2 subunit of KICSTOR complex)

Gene list: GOBP_CORPUS_CALLOSUM_DEVELOPMENT
corpus callosum development
Exact source: GO:0022038
